Relations of Homo sapiens SSBP1 in curated interaction databases, through Pathway Commons

SSBP1 interacts with AAR2 (BioGRID) [PMID 28515276]; AARS2 (BioGRID) [PMID 32877691, 34079125]; AASS (BioGRID) [PMID 32877691]; ABCB7 (BioGRID) [PMID 32877691]; ACAA2 (BioGRID) [PMID 31536960]; ACAD9 (BioGRID) [PMID 32877691]; ACADM (BioGRID) [PMID 32877691]; ACAT1 (BioGRID) [PMID 22939629, 32877691]; ACOT1 (BioGRID) [PMID 32877691]; ACOT2 (BioGRID) [PMID 32877691]; ACSF3 (BioGRID) [PMID 32877691]; ACTB (IntAct) [PMID 22453275]; AFG3L2 (BioGRID) [PMID 32877691]; AGO4 (IntAct/BioGRID) [PMID 19167051]; AIFM1 (IntAct/BioGRID) [PMID 29568061]; AK4 (BioGRID) [PMID 32877691]; ALAS1 (BioGRID) [PMID 32877691]; ALB (BioGRID) [PMID 19759019]; ALDH1B1 (BioGRID) [PMID 31536960]; ALDH2 (BioGRID) [PMID 31536960, 32877691]; ALDH4A1 (BioGRID) [PMID 32877691]; ALDH5A1 (BioGRID) [PMID 22939629]; AMBRA1 (BioGRID) [PMID 30166453]; ANG (IntAct) [PMID 28777577]; ANGEL2 (BioGRID) [PMID 32877691].
SSBP1 interacts with ARHGAP19 (BioGRID) [PMID 32203420]; ARHGAP24 (BioGRID) [PMID 32203420]; ARHGEF11 (BioGRID) [PMID 32203420]; ARHGEF12 (BioGRID) [PMID 32203420]; ARHGEF6 (BioGRID) [PMID 32203420]; ASB1 (BioGRID) [PMID 24337577]; ASB13 (BioGRID) [PMID 24337577]; ASB2 (BioGRID) [PMID 24337577]; ATAD3A (IntAct) [PMID 22453275]; ATAD3B (IntAct) [PMID 22453275]; ATF1 (BioGRID) [PMID 25192599]; ATG16L1 (BioGRID) [PMID 30196744]; ATP5F1A (BioGRID) [PMID 35831314]; ATP5F1B (BioGRID) [PMID 32877691]; ATP5F1C (BioGRID) [PMID 22939629]; ATP5F1D (BioGRID) [PMID 32877691]; ATP5F1E (BioGRID) [PMID 32877691]; ATP5ME (BioGRID) [PMID 32877691]; ATP5MF-PTCD1 (BioGRID) [PMID 32877691]; ATP5PB (BioGRID) [PMID 32877691]; ATP5PD (BioGRID) [PMID 32877691]; ATP5PF (BioGRID) [PMID 32877691]; ATP5PO (BioGRID) [PMID 31536960, 32877691]; ATP6V1E1 (BioGRID) [PMID 22939629]; ATPAF1 (BioGRID) [PMID 32877691].
SSBP1 interacts with ATXN3 (BioGRID) [PMID 30455355]; AURKAIP1 (IntAct/BioGRID) [PMID 29568061]; AURKB (BioGRID) [PMID 31586073]; BAP1 (BioGRID) [PMID 35446349]; BCKDK (BioGRID) [PMID 32877691]; BCS1L (BioGRID) [PMID 32877691]; BIRC3 (BioGRID) [PMID 30948266]; BMI1 (IntAct) [PMID 34316702]; BRD4 (BioGRID) [PMID 31239290]; BTF3 (BioGRID) [PMID 33644029]; CAND1 (IntAct/BioGRID) [PMID 21145461]; CAPNS1 (BioGRID) [PMID 31536960]; CAPZB (BioGRID) [PMID 35271311]; CARS2 (BioGRID) [PMID 32877691]; CCNF (BioGRID) [PMID 33729478, 36114006]; CD274 (BioGRID) [PMID 32941674]; CDK1 (BioGRID) [PMID 19786724]; CDK2 (BioGRID) [PMID 21319273]; CDK5RAP1 (BioGRID) [PMID 32877691]; CENPV (BioGRID) [PMID 32877691]; CEP162 (IntAct/BioGRID) [PMID 26638075]; CEP170 (IntAct) [PMID 35709258]; CEP290 (IntAct/BioGRID) [PMID 26638075]; CEP57 (BioGRID) [PMID 23443559]; CFTR (IntAct/BioGRID) [PMID 26618866, 31324722, 36012204].
SSBP1 interacts with CHMP4C (BioGRID) [PMID 31586073]; CIT (BioGRID) [PMID 31586073]; CKAP2 (BioGRID) [PMID 35271311]; CKS1B (BioGRID) [PMID 19786724]; CKS2 (BioGRID) [PMID 19786724]; CLPP (IntAct/BioGRID) [PMID 26058080, 31056398, 32628020, 32877691]; CLPX (BioGRID) [PMID 32877691]; CLTC (BioGRID) [PMID 35831314]; COLGALT1 (BioGRID) [PMID 35831314]; COPS5 (IntAct/BioGRID) [PMID 21145461]; COQ2 (IntAct/BioGRID) [PMID 29128334]; COQ5 (BioGRID) [PMID 32877691]; COX15 (IntAct/BioGRID) [PMID 29128334]; COX4I1 (BioGRID) [PMID 32877691]; COX5A (BioGRID) [PMID 32877691]; COX8A (BioGRID) [PMID 34079125]; CS (BioGRID) [PMID 32877691, 34079125]; CSNK2A2 (BioGRID) [PMID 35271311]; CST8 (BioGRID) [PMID 33961781]; CTSL (BioGRID) [PMID 34709727]; CUL1 (IntAct/BioGRID) [PMID 21145461]; CUL3 (IntAct/BioGRID) [PMID 21145461, 35563538]; CUL4A (IntAct/BioGRID) [PMID 21145461]; CUL5 (IntAct/BioGRID) [PMID 21145461]; CYC1 (BioGRID) [PMID 22939629].
SSBP1 interacts with DAP3 (IntAct/BioGRID) [PMID 22453275, 32877691]; DARS2 (BioGRID) [PMID 32877691]; DBT (BioGRID) [PMID 32877691]; DCUN1D1 (IntAct/BioGRID) [PMID 21145461]; DDR2 (IntAct/BioGRID) [PMID 35384245]; DDRGK1 (BioGRID) [PMID 32807901]; DHODH (BioGRID) [PMID 22939629]; DHTKD1 (BioGRID) [PMID 32877691]; DHX30 (IntAct/BioGRID) [PMID 22453275, 32877691]; DISC1 (IntAct/BioGRID) [PMID 29961565]; DLAT (BioGRID) [PMID 32877691]; DLST (BioGRID) [PMID 32877691]; DNAJA3 (BioGRID) [PMID 33957083]; DNAJC19 (BioGRID) [PMID 33957083]; DOT1L (BioGRID) [PMID 35850772]; DTX2 (BioGRID) [PMID 32937373]; DYNLT1 (BioGRID) [PMID 28718761]; EARS2 (BioGRID) [PMID 32877691]; ECHS1 (BioGRID) [PMID 32877691]; ECSIT (BioGRID) [PMID 32877691]; EEF1A1 (BioGRID) [PMID 22939629]; EFTUD2 (BioGRID) [PMID 28515276]; EGFR (BioGRID) [PMID 24797263]; EGLN3 (BioGRID) [PMID 26972000]; ELAC2 (BioGRID) [PMID 32877691].
SSBP1 interacts with ELF5 (IntAct/BioGRID) [PMID 35140242]; EN1 (IntAct/BioGRID) [PMID 35140242]; ERAL1 (IntAct/BioGRID) [PMID 22453275, 32877691]; ERBB2 (IntAct/BioGRID) [PMID 35384245]; ERCC6 (BioGRID) [PMID 20100872]; ERCC8 (BioGRID) [PMID 20100872]; ESR1 (BioGRID) [PMID 33731348]; ETFA (BioGRID) [PMID 32877691]; ETFB (BioGRID) [PMID 32877691]; EZH2 (BioGRID) [PMID 36517590]; FASTKD1 (BioGRID) [PMID 32877691]; FASTKD2 (BioGRID) [PMID 32877691]; FASTKD5 (BioGRID) [PMID 32877691]; FBP1 (BioGRID) [PMID 32041737]; FBXO7 (BioGRID) [PMID 27503909]; FBXW7 (BioGRID) [PMID 29346117]; FDX1 (BioGRID) [PMID 32877691]; FECH (BioGRID) [PMID 32877691]; FH (BioGRID) [PMID 31536960]; FHIP1B (IntAct) [PMID 34882091]; FHIP2B (IntAct) [PMID 34882091]; FKBP2 (BioGRID) [PMID 35831314]; FMC1 (BioGRID) [PMID 32877691]; FMO2 (BioGRID) [PMID 22242598]; FMR1 (IntAct) [PMID 32525608].
SSBP1 interacts with FN1 (IntAct/BioGRID) [PMID 19738201]; FOS (IntAct/BioGRID) [PMID 35140242]; FOXL1 (IntAct/BioGRID) [PMID 35140242]; FUS (BioGRID) [PMID 25192599]; FZR1 (BioGRID) [PMID 33306668]; GABARAP (IntAct) [PMID 20562859]; GABARAPL1 (IntAct) [PMID 20562859]; GABARAPL2 (IntAct) [PMID 20562859]; GADD45GIP1 (IntAct/BioGRID) [PMID 22453275, 32877691]; GAPDH (BioGRID) [PMID 35831314]; GATA2 (IntAct/BioGRID) [PMID 35140242]; GATA3 (IntAct/BioGRID) [PMID 35140242]; GATA4 (IntAct/BioGRID) [PMID 35140242]; GATB (BioGRID) [PMID 32877691]; GATC (BioGRID) [PMID 32877691]; GATD3 (BioGRID) [PMID 32877691]; GCDH (BioGRID) [PMID 32877691]; GCM2 (IntAct/BioGRID) [PMID 32296183]; GFM1 (BioGRID) [PMID 32877691]; GLS (BioGRID) [PMID 32877691]; GLUD1 (BioGRID) [PMID 32877691]; GOLPH3 (BioGRID) [PMID 33961781]; GRAMD4 (BioGRID) [PMID 34841685]; GRB2 (IntAct) [PMID 12577067]; GRHL1 (IntAct) [PMID 35013237].
SSBP1 interacts with GRPEL1 (BioGRID) [PMID 32877691]; GRSF1 (BioGRID) [PMID 29395067, 32877691]; GTPBP10 (BioGRID) [PMID 32877691]; GTPBP6 (BioGRID) [PMID 32877691]; GUF1 (BioGRID) [PMID 32877691]; H2AC4 (BioGRID) [PMID 27248496]; H2AC8 (BioGRID) [PMID 27248496]; H2AX (IntAct/BioGRID) [PMID 20000738]; H2BC3 (BioGRID) [PMID 27248496, 32877691]; H2BC5 (BioGRID) [PMID 32877691]; H3C1 (BioGRID) [PMID 26527279, 36089195]; H3C10 (BioGRID) [PMID 26527279, 36089195]; H3C11 (BioGRID) [PMID 26527279, 36089195]; H3C12 (BioGRID) [PMID 26527279, 36089195]; H3C2 (BioGRID) [PMID 26527279, 36089195]; H3C3 (BioGRID) [PMID 26527279, 36089195]; H3C4 (BioGRID) [PMID 26527279, 36089195]; H3C6 (BioGRID) [PMID 26527279, 36089195]; H3C7 (BioGRID) [PMID 26527279, 36089195]; H3C8 (BioGRID) [PMID 26527279, 36089195]; H4C1 (IntAct/BioGRID) [PMID 22453275, 27248496]; H4C11 (IntAct/BioGRID) [PMID 22453275, 27248496]; H4C12 (IntAct/BioGRID) [PMID 22453275, 27248496]; H4C13 (IntAct/BioGRID) [PMID 22453275, 27248496]; H4C14 (IntAct/BioGRID) [PMID 22453275, 27248496].
SSBP1 interacts with H4C15 (IntAct/BioGRID) [PMID 22453275, 27248496]; H4C16 (IntAct/BioGRID) [PMID 22453275, 27248496]; H4C2 (IntAct/BioGRID) [PMID 22453275, 27248496]; H4C3 (IntAct/BioGRID) [PMID 22453275, 27248496]; H4C4 (IntAct/BioGRID) [PMID 22453275, 27248496]; H4C5 (IntAct/BioGRID) [PMID 22453275, 27248496]; H4C6 (IntAct/BioGRID) [PMID 22453275, 27248496]; H4C8 (IntAct/BioGRID) [PMID 22453275, 27248496]; H4C9 (IntAct/BioGRID) [PMID 22453275, 27248496]; HADH (BioGRID) [PMID 32877691]; HADHA (BioGRID) [PMID 32877691]; HARS2 (BioGRID) [PMID 32877691]; HDAC6 (BioGRID) [PMID 35676659]; HECTD1 (BioGRID) [PMID 33711283]; HERC2 (BioGRID) [PMID 32877691, 33961781]; HEXA (BioGRID) [PMID 31536960]; HEXIM1 (BioGRID) [PMID 29845934]; HINT2 (BioGRID) [PMID 32877691]; HNF1A (IntAct/BioGRID) [PMID 35140242]; HNF1B (IntAct/BioGRID) [PMID 35140242]; HNF4A (BIND) [PMID 14988562]; HNRNPA1 (BioGRID) [PMID 32877691]; HNRNPA2B1 (BioGRID) [PMID 32877691]; HNRNPA3 (BioGRID) [PMID 32877691]; HNRNPAB (BioGRID) [PMID 32877691].
SSBP1 interacts with HNRNPD (BioGRID) [PMID 32877691]; HNRNPDL (BioGRID) [PMID 32877691]; HNRNPH3 (BioGRID) [PMID 22939629, 32877691]; HNRNPL (BioGRID) [PMID 32877691]; HNRNPU (BioGRID) [PMID 19759019]; HSCB (BioGRID) [PMID 33957083]; HSD17B10 (BioGRID) [PMID 32877691]; HSD17B4 (BioGRID) [PMID 22939629]; HSDL2 (BioGRID) [PMID 32877691]; HSP90AA1 (IntAct/BioGRID) [PMID 21360678]; HSPA1A (BioGRID) [PMID 32687490]; HSPA1B (BioGRID) [PMID 32687490]; HSPA5 (BioGRID) [PMID 22939629, 35831314]; HSPA6 (BioGRID) [PMID 35831314]; HSPA7 (BioGRID) [PMID 32687490]; HSPA8 (BioGRID) [PMID 22939629]; HSPA9 (BioGRID) [PMID 35831314]; HSPD1 (IntAct/BioGRID) [PMID 29568061, 35831314]; HSPE1 (BioGRID) [PMID 32877691]; IARS2 (BioGRID) [PMID 32877691]; IBA57 (BioGRID) [PMID 32877691]; IFI30 (BioGRID) [PMID 33961781]; IFTAP (IntAct) [PMID 35016035]; ILF3 (BioGRID) [PMID 22939629]; ILK (IntAct/BioGRID) [PMID 25852190].
SSBP1 interacts with IMMP2L (IntAct/BioGRID) [PMID 31617661]; INTS3 (BioGRID) [PMID 19759019, 21659603]; INTS7 (BioGRID) [PMID 21659603]; IRF2 (IntAct/BioGRID) [PMID 30833792]; IRF4 (IntAct/BioGRID) [PMID 35140242]; ITFG1 (BioGRID) [PMID 25437307]; JUN (IntAct) [PMID 25609649]; KATNIP (IntAct) [PMID 26714646]; KCMF1 (BioGRID) [PMID 25582440, 33961781]; KDM4A (IntAct) [PMID 23871696]; KGD4 (BioGRID) [PMID 32877691]; KIF14 (BioGRID) [PMID 31586073]; KIF20A (BioGRID) [PMID 31586073]; KLF12 (IntAct/BioGRID) [PMID 35140242]; KLF16 (IntAct/BioGRID) [PMID 35140242]; KLF3 (IntAct/BioGRID) [PMID 35140242]; KLF4 (IntAct/BioGRID) [PMID 35140242]; KRT18 (BioGRID) [PMID 35831314]; LAMTOR3 (BioGRID) [PMID 22939629]; LARP7 (BioGRID) [PMID 26725010]; LARS2 (BioGRID) [PMID 32877691]; LCA5 (IntAct/BioGRID) [PMID 26638075]; LDB1 (HPRD) [PMID 12381786]; LDHB (BioGRID) [PMID 31536960]; LETM1 (BioGRID) [PMID 32877691].
SSBP1 interacts with LGALS7 (IntAct/BioGRID) [PMID 32296183]; LGALS7B (IntAct/BioGRID) [PMID 32296183]; LHX2 (IntAct/BioGRID) [PMID 35140242]; LMNA (IntAct/BioGRID) [PMID 29568061]; LONP1 (BioGRID) [PMID 32877691]; LOXL2 (BioGRID) [PMID 31409639]; LRPPRC (BioGRID) [PMID 32877691]; LRRC59 (IntAct) [PMID 22453275]; LRRK2 (IntAct) [PMID 31046837]; LYPLAL1 (BioGRID) [PMID 32877691]; LYRM4 (BioGRID) [PMID 32877691]; MACROH2A1 (BioGRID) [PMID 32877691]; MALSU1 (BioGRID) [PMID 22939629]; MAP1LC3A (IntAct) [PMID 20562859]; MAP1LC3B (IntAct) [PMID 20562859]; MAP4 (BioGRID) [PMID 35271311]; MAP7 (BioGRID) [PMID 33961781]; MAPK6 (IntAct/BioGRID) [PMID 26972000]; MAPRE1 (BioGRID) [PMID 35271311]; MAPT (IntAct) [PMID 32812023, 35063084]; MDH2 (BioGRID) [PMID 32877691]; ME2 (BioGRID) [PMID 32877691]; MEN1 (BioGRID) [PMID 35850772]; MEPCE (BioGRID) [PMID 29845934]; MEX3C (IntAct) [PMID 22863774].
SSBP1 interacts with MGME1 (BioGRID) [PMID 32877691]; MGST3 (IntAct) [PMID 29568061]; MINDY4 (BioGRID) [PMID 29795372]; MMAB (BioGRID) [PMID 32877691]; MMUT (BioGRID) [PMID 32877691]; MOSPD2 (IntAct) [PMID 29858488]; MRM1 (BioGRID) [PMID 29568061]; MRM3 (BioGRID) [PMID 32877691]; MRPL1 (BioGRID) [PMID 32877691]; MRPL11 (IntAct/BioGRID) [PMID 22453275, 22939629]; MRPL12 (BioGRID) [PMID 32877691]; MRPL13 (BioGRID) [PMID 32877691]; MRPL15 (IntAct/BioGRID) [PMID 22453275, 32877691]; MRPL17 (BioGRID) [PMID 32877691]; MRPL18 (BioGRID) [PMID 24981860, 32877691]; MRPL19 (IntAct/BioGRID) [PMID 22453275, 32877691]; MRPL20 (BioGRID) [PMID 32877691]; MRPL21 (BioGRID) [PMID 32877691]; MRPL22 (IntAct/BioGRID) [PMID 22453275, 32877691]; MRPL23 (IntAct/BioGRID) [PMID 22453275, 22939629, 32877691]; MRPL24 (BioGRID) [PMID 32877691]; MRPL27 (BioGRID) [PMID 24981860, 32877691]; MRPL28 (IntAct/BioGRID) [PMID 22453275, 32877691]; MRPL3 (BioGRID) [PMID 32877691]; MRPL35 (IntAct) [PMID 22453275].
SSBP1 interacts with MRPL37 (IntAct/BioGRID) [PMID 22453275, 32877691]; MRPL38 (IntAct/BioGRID) [PMID 22453275, 32877691]; MRPL39 (IntAct/BioGRID) [PMID 22453275, 32877691]; MRPL4 (IntAct/BioGRID) [PMID 22453275, 32877691]; MRPL40 (BioGRID) [PMID 32877691]; MRPL41 (IntAct/BioGRID) [PMID 22453275, 32877691]; MRPL42 (BioGRID) [PMID 32877691]; MRPL43 (IntAct/BioGRID) [PMID 22453275, 32877691]; MRPL44 (IntAct/BioGRID) [PMID 22453275, 32877691]; MRPL45 (BioGRID) [PMID 32877691]; MRPL46 (BioGRID) [PMID 32877691]; MRPL47 (BioGRID) [PMID 32877691]; MRPL48 (BioGRID) [PMID 32877691]; MRPL49 (IntAct/BioGRID) [PMID 22453275, 32877691]; MRPL50 (BioGRID) [PMID 32877691]; MRPL52 (BioGRID) [PMID 32877691]; MRPL53 (BioGRID) [PMID 32877691]; MRPL55 (BioGRID) [PMID 32877691]; MRPL58 (IntAct/BioGRID) [PMID 20186120, 22453275, 32877691]; MRPL9 (BioGRID) [PMID 32877691]; MRPS10 (IntAct/BioGRID) [PMID 22453275, 32877691]; MRPS11 (BioGRID) [PMID 32877691]; MRPS14 (IntAct/BioGRID) [PMID 22453275, 32877691]; MRPS16 (BioGRID) [PMID 22939629, 32877691]; MRPS17 (BioGRID) [PMID 32877691].
SSBP1 interacts with MRPS18A (BioGRID) [PMID 32877691]; MRPS18B (IntAct/BioGRID) [PMID 22453275, 32877691]; MRPS18C (BioGRID) [PMID 32877691]; MRPS2 (IntAct/BioGRID) [PMID 22453275, 22939629, 32877691]; MRPS22 (BioGRID) [PMID 32877691]; MRPS23 (IntAct/BioGRID) [PMID 22453275, 32877691]; MRPS24 (BioGRID) [PMID 32877691]; MRPS25 (BioGRID) [PMID 32877691]; MRPS26 (IntAct/BioGRID) [PMID 22453275, 32877691]; MRPS27 (IntAct/BioGRID) [PMID 22453275, 32877691]; MRPS28 (IntAct/BioGRID) [PMID 22453275, 32877691]; MRPS30 (IntAct/BioGRID) [PMID 22453275, 32877691]; MRPS31 (IntAct/BioGRID) [PMID 22453275, 32877691]; MRPS33 (BioGRID) [PMID 32877691]; MRPS34 (IntAct/BioGRID) [PMID 22453275, 32877691]; MRPS35 (BioGRID) [PMID 32877691]; MRPS5 (IntAct/BioGRID) [PMID 22453275, 32877691]; MRPS6 (BioGRID) [PMID 32877691]; MRPS7 (IntAct/BioGRID) [PMID 22453275, 32877691]; MRPS9 (IntAct/BioGRID) [PMID 22453275, 32877691]; MTERF3 (BioGRID) [PMID 32877691]; MTHFD2 (BioGRID) [PMID 32877691]; MTIF2 (BioGRID) [PMID 32877691]; MTMR3 (BioGRID) [PMID 27432908]; MTNAP1 (BioGRID) [PMID 32877691].
SSBP1 interacts with MTO1 (BioGRID) [PMID 32877691]; MTPAP (BioGRID) [PMID 32877691]; MTRF1L (BioGRID) [PMID 32877691]; MYC (IntAct/BioGRID) [PMID 21150319, 29467282, 35013218]; MYCN (BioGRID) [PMID 35013218]; MYH10 (BioGRID) [PMID 19759019]; MYH9 (BioGRID) [PMID 19759019]; NABP2 (BioGRID) [PMID 19759019, 22939629]; NARS2 (BioGRID) [PMID 32877691]; NDUFA12 (BioGRID) [PMID 32877691]; NDUFA2 (BioGRID) [PMID 32877691]; NDUFA5 (BioGRID) [PMID 32877691]; NDUFA6 (BioGRID) [PMID 32877691]; NDUFA7 (BioGRID) [PMID 32877691]; NDUFA9 (BioGRID) [PMID 32877691]; NDUFAB1 (BioGRID) [PMID 32877691]; NDUFAF1 (BioGRID) [PMID 32877691]; NDUFAF2 (BioGRID) [PMID 32877691]; NDUFAF4 (BioGRID) [PMID 32877691]; NDUFAF7 (BioGRID) [PMID 32877691]; NDUFS1 (IntAct/BioGRID) [PMID 22453275, 32877691]; NDUFS2 (BioGRID) [PMID 32877691]; NDUFS3 (BioGRID) [PMID 22939629, 32877691]; NDUFS4 (BioGRID) [PMID 32877691]; NDUFS6 (BioGRID) [PMID 32877691].
SSBP1 interacts with NDUFS7 (BioGRID) [PMID 32877691]; NDUFS8 (BioGRID) [PMID 32877691]; NDUFV1 (BioGRID) [PMID 32877691]; NDUFV2 (BioGRID) [PMID 32877691]; NDUFV3 (BioGRID) [PMID 32877691]; NEK4 (IntAct/BioGRID) [PMID 25798074]; NEURL4 (BioGRID) [PMID 32877691, 33961781]; NFATC2 (BioGRID) [PMID 27637333]; NFATC3 (IntAct/BioGRID) [PMID 35140242]; NFIA (IntAct/BioGRID) [PMID 35140242]; NFIB (IntAct/BioGRID) [PMID 35140242]; NFIC (IntAct/BioGRID) [PMID 35140242]; NFIX (IntAct/BioGRID) [PMID 35140242]; NFS1 (BioGRID) [PMID 32877691]; NFYC (IntAct/BioGRID) [PMID 35140242]; NGB (BioGRID) [PMID 31405213]; NGEF (BioGRID) [PMID 32203420]; NGRN (BioGRID) [PMID 32877691]; NHLH1 (IntAct/BioGRID) [PMID 35140242]; NHP2 (BioGRID) [PMID 24981860]; NIPSNAP1 (BioGRID) [PMID 32877691]; NKX2-1 (BioGRID) [PMID 28192407]; NKX2-5 (IntAct/BioGRID) [PMID 35140242]; NME4 (BioGRID) [PMID 32877691]; NNT (BioGRID) [PMID 32877691].
SSBP1 interacts with NOA1 (BioGRID) [PMID 32877691]; NOS2 (BioGRID) [PMID 23438482]; NR3C1 (BioGRID) [PMID 31182584]; NT5DC2 (BioGRID) [PMID 32877691]; NUDCD2 (BioGRID) [PMID 32665550]; NUDCD3 (IntAct/BioGRID) [PMID 25036637]; NUDT12 (BioGRID) [PMID 33961781]; NUDT19 (BioGRID) [PMID 32877691]; NUPR1 (BioGRID) [PMID 32780723]; OAT (BioGRID) [PMID 32877691]; OGDH (BioGRID) [PMID 22939629, 32877691]; OGDHL (BioGRID) [PMID 32877691]; OTUD6A (IntAct/BioGRID) [PMID 32296183]; OTULINL (BioGRID) [PMID 31056421]; OXA1L (BioGRID) [PMID 32877691]; PAFAH2 (BioGRID) [PMID 31536960]; PAM16 (BioGRID) [PMID 32877691]; PAN2 (BioGRID) [PMID 23398456]; PARK7 (IntAct/BioGRID) [PMID 29128334]; PARP1 (BioGRID) [PMID 32877691]; PAX2 (IntAct/BioGRID) [PMID 35140242]; PAX6 (IntAct/BioGRID) [PMID 35140242]; PAX7 (IntAct/BioGRID) [PMID 35140242]; PAX9 (IntAct/BioGRID) [PMID 35140242]; PCM1 (IntAct/BioGRID) [PMID 26638075].
SSBP1 interacts with PDE12 (BioGRID) [PMID 32877691]; PDHA1 (BioGRID) [PMID 32877691, 34079125]; PDHB (BioGRID) [PMID 32877691]; PDK1 (IntAct/BioGRID) [PMID 29568061, 32877691]; PDK3 (BioGRID) [PMID 32877691]; PDPR (BioGRID) [PMID 32877691]; PGK1 (BioGRID) [PMID 35831314]; PHB1 (BioGRID) [PMID 27025967]; PHB2 (IntAct) [PMID 22453275]; PIAS1 (BioGRID) [PMID 34537242]; PIH1D1 (BioGRID) [PMID 28515276]; PLEKHA4 (BioGRID) [PMID 31091453]; PLOD1 (BioGRID) [PMID 35831314]; PNPLA8 (BioGRID) [PMID 32877691]; PNPT1 (BioGRID) [PMID 32877691]; POC5 (IntAct) [PMID 35709258]; POLDIP2 (BioGRID) [PMID 32877691]; POLG (IntAct/BioGRID/HPRD) [PMID 10827171, 22453275, 32877691]; POLRMT (BioGRID) [PMID 32877691]; PPA2 (BioGRID) [PMID 32877691]; PPIF (BioGRID) [PMID 32877691]; PRDM1 (IntAct/BioGRID) [PMID 35140242]; PREPL (BioGRID) [PMID 32877691]; PREX1 (BioGRID) [PMID 32203420]; PRKCI (IntAct/BioGRID) [PMID 31980649].
SSBP1 interacts with PRKN (BioGRID) [PMID 24244333]; PRNP (IntAct/BioGRID) [PMID 29791485]; PRORP (BioGRID) [PMID 32877691]; PTBP3 (IntAct) [PMID 22575643]; PTCD3 (IntAct/BioGRID) [PMID 22453275, 32877691]; PTPN11 (BioGRID) [PMID 35831314]; PTPN7 (BioGRID) [PMID 27432908]; PUS1 (BioGRID) [PMID 32877691]; PWP1 (BioGRID) [PMID 20028516]; PXN (BIND) [PMID 15163412]; PYCR1 (BioGRID) [PMID 32877691]; PYCR2 (BioGRID) [PMID 32877691]; PYGB (BioGRID) [PMID 35831314]; QRSL1 (BioGRID) [PMID 32877691]; RAF1 (BioGRID) [PMID 36244648]; RANBP9 (BioGRID) [PMID 34383978]; RARS2 (BioGRID) [PMID 32877691]; RB1CC1 (BioGRID) [PMID 34226595]; RBM45 (IntAct/BioGRID) [PMID 26979993]; RBX1 (BioGRID) [PMID 30349055]; RC3H1 (BioGRID) [PMID 30209976]; RC3H2 (BioGRID) [PMID 30209976]; RCC1L (BioGRID) [PMID 32877691]; RECQL4 (BioGRID) [PMID 29229926]; REST (BioGRID) [PMID 27976729].
SSBP1 interacts with RET (BioGRID) [PMID 26638075]; RFC2 (BioGRID) [PMID 24981860]; RHOG (BioGRID) [PMID 31871319]; RPA1 (IntAct/BioGRID) [PMID 24981860, 32877691]; RPA2 (BioGRID) [PMID 24981860, 32877691]; RPA3 (IntAct/BioGRID) [PMID 24981860, 32877691]; RPA4 (BioGRID) [PMID 33961781]; RPL11 (BioGRID) [PMID 35073964]; RTN4IP1 (BioGRID) [PMID 32877691]; SAMM50 (BioGRID) [PMID 22939629]; SCLT1 (IntAct/BioGRID) [PMID 26638075]; SDHA (BioGRID) [PMID 32877691]; SDHB (BioGRID) [PMID 22939629, 32877691]; SF3A1 (BioGRID) [PMID 22939629]; SF3B1 (BioGRID) [PMID 22939629]; SF3B4 (BioGRID) [PMID 22939629]; SHC1 (BioGRID) [PMID 32877691]; SHMT2 (BioGRID) [PMID 32877691]; SLC25A4 (BioGRID) [PMID 19759019]; SLC30A9 (BioGRID) [PMID 32877691]; SLIRP (BioGRID) [PMID 32877691]; SNAI1 (BioGRID) [PMID 29331416]; SNX3 (BioGRID) [PMID 22939629]; SOCS1 (BioGRID) [PMID 29991678]; SOX15 (IntAct/BioGRID) [PMID 35140242].
SSBP1 interacts with SOX17 (IntAct/BioGRID) [PMID 35140242]; SOX2 (IntAct/BioGRID) [PMID 21280222, 35140242]; SOX5 (IntAct/BioGRID) [PMID 35140242]; SOX6 (IntAct/BioGRID) [PMID 35140242]; SP1 (IntAct/BioGRID) [PMID 35140242]; SP6 (BioGRID) [PMID 33961781]; SPARC (BioGRID) [PMID 31536960]; SPOP (BioGRID) [PMID 32905556]; SPRTN (BioGRID) [PMID 23042605]; SQSTM1 (BioGRID) [PMID 33545068]; SSBP3 (IntAct/BioGRID) [PMID 30833792]; SSRP1 (BioGRID) [PMID 32877691]; STOML2 (BioGRID) [PMID 32877691]; SUCLA2 (BioGRID) [PMID 32877691]; SUCLG1 (BioGRID) [PMID 32877691]; SUPV3L1 (BioGRID) [PMID 32877691]; TACO1 (BioGRID) [PMID 32877691]; TAL1 (BioGRID) [PMID 16407974]; TARS2 (BioGRID) [PMID 32877691]; TBRG4 (BioGRID) [PMID 32877691]; TCF3 (BioGRID) [PMID 22354994]; TCF7L2 (IntAct/BioGRID) [PMID 30833792]; TEAD1 (IntAct/BioGRID) [PMID 35140242]; TFAM (IntAct) [PMID 22453275]; THNSL1 (BioGRID) [PMID 32877691].
SSBP1 interacts with TIAL1 (BioGRID) [PMID 26344197]; TIMM44 (BioGRID) [PMID 32877691]; TLX1 (IntAct/BioGRID) [PMID 35140242]; TLX2 (IntAct/BioGRID) [PMID 35140242]; TLX3 (IntAct/BioGRID) [PMID 35140242]; TMEM126A (BioGRID) [PMID 22939629]; TMPRSS4 (BioGRID) [PMID 34709727]; TNF (BioGRID) [PMID 27545878]; TOP3A (BioGRID) [PMID 32877691]; TOP3B (BioGRID) [PMID 34709727]; TP53 (BioGRID) [PMID 19066201]; TRAP1 (BioGRID) [PMID 34079125]; TRIM25 (BioGRID) [PMID 29117863]; TRIM37 (BioGRID) [PMID 33194618]; TRIM67 (BioGRID) [PMID 36215168]; TRMT1 (BioGRID) [PMID 32877691]; TRMT10C (BioGRID) [PMID 32877691]; TRMT2B (BioGRID) [PMID 32877691]; TRMT61B (IntAct/BioGRID) [PMID 29568061, 32877691]; TRUB2 (BioGRID) [PMID 32877691]; TUBA1B (BioGRID) [PMID 22939629]; TUBA1C (BioGRID) [PMID 22939629]; TUBA3C (BioGRID) [PMID 19759019]; TUBB (BioGRID) [PMID 19759019]; TUBB1 (BioGRID) [PMID 22939629].
SSBP1 interacts with TUBB4B (BioGRID) [PMID 35271311]; TUFM (IntAct/BioGRID) [PMID 19759019, 22453275]; TWNK (BioGRID) [PMID 32877691]; TXN (BioGRID) [PMID 35831314]; UBE2A (BioGRID) [PMID 25582440]; UBE2B (BioGRID) [PMID 25582440]; UBE2O (BioGRID) [PMID 36273042]; UBL4A (BioGRID) [PMID 22939629, 23246001]; UFL1 (BioGRID) [PMID 32807901]; UQCRC1 (IntAct) [PMID 22453275]; UQCRFS1 (BioGRID) [PMID 32877691]; UQCRQ (BioGRID) [PMID 22939629]; VARS2 (BioGRID) [PMID 32877691]; VDAC1 (IntAct/BioGRID) [PMID 29128334]; VDAC2 (BioGRID) [PMID 22939629]; VIRMA (BioGRID) [PMID 29507755]; VWA8 (BioGRID) [PMID 32877691]; WARS2 (BioGRID) [PMID 32877691]; WDR76 (BioGRID) [PMID 27248496, 31353912]; WIPI1 (BioGRID) [PMID 33499712]; XRCC5 (BioGRID) [PMID 24981860, 32877691]; XRCC6 (BioGRID) [PMID 24981860, 32877691]; YARS2 (BioGRID) [PMID 32877691]; YBX1 (BioGRID) [PMID 22939629]; YME1L1 (BioGRID) [PMID 22939629].
SSBP1 interacts with YWHAB (BioGRID) [PMID 31536960]; YWHAE (BioGRID) [PMID 31536960]; YWHAG (BioGRID) [PMID 31536960]; YWHAQ (BioGRID) [PMID 15161933]; YWHAZ (BioGRID) [PMID 31536960]; YY1 (IntAct/BioGRID) [PMID 35140242]; ZDHHC5 (IntAct) [PMID 31402609]; ZIC3 (IntAct/BioGRID) [PMID 35140242]; ZNF750 (BioGRID) [PMID 25228645]; ZUP1 (BioGRID) [PMID 29476094].